# Attention deficit hyperactivity disorder

Organism: Homo sapiens
Source: Enrichr library DisGeNET
Set type: genes associated with a disease
Resource: https://www.disgenet.org

Genes (410):
ATXN1 CPLX2 MSH6 ZMYM2 UBE3A APP ANK3 PIK3CA DNTT EPHB1 RXRG TSPAN31 MT-TW MT-TS1 RERE SLC6A4 SEMA6D ARVCF ATP2C2 DMD ST3GAL3 C4B PIK3CB MLXIPL SORCS2
TGFBR2 MT-ND1 GPR50 SLC9A6 KYAT3 TPH1 GNAQ EDNRA NPY FN1 CNTNAP2 CHRNB3 MYT1 UFD1 ADRA2B NLGN1 MT-ND4 KCNIP4 LPAR2 SNHG14 GPC6 SYP DCLK1 OPHN1 CACNG2
MCTP2 SLC6A1 TMEM47 IPO11 KCNIP1 GNPAT LMX1B GRIN2B OCRL PIK3CD WAC BMAL1 DRD3 HERC2 KCNJ5 NUDT3 PRKN SLC2A3 FLI1 HTR2C ASPM FADS1 CNR1 SCD DHCR7
SPG7 TCF4 SNAP25 GRM5 FAN1 CLEC19A FERRY3 SLC6A2 MKRN3-AS1 CALY LIN7A ITIH3 MT-TQ SHH PRKG1 HTR1D SPRED1 KALRN MAOA IL1RN RAD21 NTF3 EIF4EBP1 SNRPN EBPL
MIR137HG GRM8 KRAS SIM1 SLC9A9 NSD1 ASCC2 SERPINE1 NTRK3 ZBBX FTO NR3C2 NGF DRD2 HTR1A NSUN2 KYAT1 C12orf57 MT-ND5 MLH3 CYP4F3 CHRNB2 SLC12A6 CORO1A AKT1
NRG3 CHAF1B SYNE1 DISC1 FMR1 AS3MT INTS8 SYT2 TRIM26 TSC1 MAOB NRP1 ADAM12 COL11A2 MLH1 DNAAF4 MTHFR VAMP2 MT-CO2 CNTFR CNNM2 SEMA3E IKBKG CDH11 SETBP1
ADCY2 NDN TRIT1 MT-TL1 MAGED2 AUTS2 FGD1 PTCHD1 SNORD116-1 HIRA HTR1B SETD5 MT-ND6 ITGA11 MT-TH CEP85L DRD4 DHTKD1 SIN3A TRIM32 COMT S100B HFE TBL2 MSH2
RRS1 ABCD1 PMS2 MIRLET7D NF2 PAH FBXL16 OXT USO1 ELN ADGRL3 CIC GSK3B CDH13 MAGEL2 ADRA2C SH2B1 ACOXL SCN8A PTEN GPR42 GRM7 ITGAE TERC PTGDS
INS EMP2 SLITRK1 CXCR6 SSTR4 ADRA1B MYCN GRIN2A TRIM31 BTBD9 ERBB2 BAZ1B CHRNA6 PDE4D SLC4A10 BDNF UPF3B PIK3CG DIRAS2 PRTG DHDDS PWRN1 GIT1 NTRK2 NCAN
OXTR CLIP2 SPN MECP2 MT-TF DCDC2 FLRT3 MC4R GDNF TRIO RAB3A CSNK2A1 NDUFAF2 PMS1 EPB41L3 GRM1 CSMD1 TACR1 HPRT1 MED12 DEAF1 NTRK1 DDC VWA8 NIPBL
CPLX1 ASTN2 RFC2 RREB1 NANS GATA4 LAMB2 MKRN3 LMO3 PRKCG PWAR1 ADHD1 ELFN1 NF1 FLII ACKR3 VPS13A NET1 IGF1 PTPRG PIEZO2 CHRNA3 SEC24C MEF2C ASMT
TAC1 ADAMTS2 RAI1 SNORD115-1 ADRA1A TSC2 HSD17B6 VPS13B GJA1 OPRM1 EPCAM PKMYT1 BORCS7-ASMT DCD DOCK3 TENM4 TPH2 GTF2IRD1 ADRA2A CES1 NPSR1 LOC107987479 ADORA2A OSR1 DRD1
LMAN2L KDM4A-AS1 NT5C2 PPM1D FADS2 PER2 DRD5 GNE PTPRN2 NUFIP2 ZNF132 GPRC5B TSPAN8 CLOCK NOS1 SHANK3 CACNB2 MIR99AHG SPOCK3 COL2A1 GP1BB CACNA1C DTNBP1 MYO5B NR4A2
LIMK1 ALDH2 MT-TS2 SERPINB2 POMC ARSD HTR2A CSMD2 IL2 CHPT1 STX1A IQSEC2 KIF5B CHD7 DLX4 STUB1 ZDHHC9 GTS SERPINA1 SMC1A NBN PRNP MIR183 F2R BRS3
NOS2 MTNR1A MT-CO3 SMC3 FAS KMT2A TBC1D24 JMJD1C NPAP1 THRB MOBP LAMC2 CYP2D6 APOE SLC1A3 MARK1 CFAP221 BAIAP2 BCHE ZNF804A SYN3 PDLIM1 KIF11 NRSN1 ELK3
FBXO33 STS HK1 AVP PART1 IL16 GTF2I TBX1 NRP2 MT-CO1 LGALS3 ADHD5 CHRNA4 MAP1B SLC6A8 CSF2 PIWIL4 DBH CHRNA7 DYX8 ITGA1 TXNRD1 GNB5 BDNF-AS AK8
CDK20 HDAC8 PPP1R1B PTPRD LIG4 PON1 SLC6A3 NCAM1 HIVEP1 DPP6
